RTN1
Saccharomyces cerevisiae, Enrichr library PPI Hub Proteins

Set type: proteins that physically interact with the named protein or belong to its complex
Resource: http://amp.pharm.mssm.edu/X2K

Genes (123):
- EFR3 (Efr3p)
- PPZ1 (salt homeostasis regulator)
- SND3 (Snd3p)
- CAP2 (F-actin-capping protein subunit beta)
- WBP1 (dolichyl-diphosphooligosaccharide-protein glycotransferase)
- SIS2 (phosphopantothenoylcysteine decarboxylase complex subunit SIS2)
- SLA2 (Sla2p)
- OLE1 (stearoyl-CoA 9-desaturase)
- ADH1 (alcohol dehydrogenase ADH1)
- OSH7 (oxysterol-binding protein related protein OSH7)
- SCS7 (fatty acid alpha-hydroxylase)
- NCP1 (NADPH--hemoprotein reductase)
- SAC1 (phosphatidylinositol-3-phosphatase SAC1)
- DPP1 (bifunctional diacylglycerol diphosphate phosphatase/phosphatidate phosphatase)
- PHO84 (phosphate transporter PHO84)
- GAP1 (amino acid permease GAP1)
- ERG5 (C-22 sterol desaturase)
- FPS1 (Fps1p)
- LSP1 (lipid-binding protein LSP1)
- CHO2 (phosphatidylethanolamine N-methyltransferase)
- SSH1 (Ssh1p)
- CSNK2A1
- HDAC8
- EHT1 (medium-chain fatty acid ethyl ester synthase/esterase)
- RTN2 (Rtn2p)
- YWHAB
- SSB1 (Hsp70 family ATPase SSB1)
- NUP188 (Nup188p)
- SWP1 (dolichyl-diphosphooligosaccharide-protein glycotransferase)
- TVP15 (Tvp15p)
- SNQ2 (ATP-binding cassette transporter SNQ2)
- DAP1 (Dap1p)
- SNA3 (Sna3p)
- ORM2 (sphingolipid homeostasis protein ORM2)
- NDC1 (Ndc1p)
- MUP1 (Mup1p)
- RVS167 (amphiphysin)
- TPO4 (Tpo4p)
- SLC1 (1-acylglycerol-3-phosphate O-acyltransferase SLC1)
- YOP1 (Yop1p)
- ERP4 (Erp4p)
- ERV25 (Erv25p)
- GPT2 (bifunctional glycerol-3-phosphate/glycerone-phosphate O-acyltransferase GPT2)
- GET3 (guanine nucleotide exchange factor GET3)
- UGCG
- PGM2 (phosphoglucomutase PGM2)
- BBC1 (Bbc1p)
- SNC2 (SNAP receptor SNC2)
- HNM1 (Hnm1p)
- ERV29 (protein ERV29)
- CPT1 (diacylglycerol cholinephosphotransferase)
- SHR3 (Shr3p)
- PEP4 (proteinase A)
- SPF1 (ion-transporting P-type ATPase SPF1)
- HSP78 (chaperone ATPase HSP78)
- SNL1 (Snl1p)
- TCB3 (Tcb3p)
- BCL2L1
- FAM160A2
- STE24 (zinc metalloprotease)
- SEY1 (dynamin-like GTPase SEY1)
- LAC1 (sphingosine N-acyltransferase LAC1)
- HSP30 (Hsp30p)
- PST2 (flavodoxin-like fold family protein)
- ILM1 (Ilm1p)
- DAL5 (allantoate permease)
- CAB3 (phosphopantothenoylcysteine decarboxylase complex subunit CAB3)
- PEX11 (Pex11p)
- NUP84 (Nup84p)
- UHPC
- EPT1 (bifunctional diacylglycerol cholinephosphotransferase/ethanolaminephosphotransferase)
- EMC5 (Emc5p)
- HAT2 (Hat2p)
- SSA2 (Hsp70 family chaperone SSA2)
- KEL1 (Kel1p)
- SPAST
- GPA2 (guanine nucleotide-binding protein subunit alpha)
- CHO1 (CDP-diacylglycerol-serine O-phosphatidyltransferase)
- NUP159 (FG-nucleoporin NUP159)
- VHS2 (Vhs2p)
- ERG25 (methylsterol monooxygenase)
- GOT1 (Got1p)
- FGFR1
- PIS1 (CDP-diacylglycerol--inositol 3-phosphatidyltransferase)
- ERP1 (Erp1p)
- ITR1 (myo-inositol transporter ITR1)
- PSA1 (mannose-1-phosphate guanylyltransferase)
- NUP100 (FG-nucleoporin NUP100)
- SSZ1 (ribosome-associated complex protein SSZ1)
- NUP82 (linker nucleoporin NUP82)
- SCJ1 (Scj1p)
- HXT1 (hexose transporter HXT1)
- SOP4 (Sop4p)
- URA7 (CTP synthase URA7)
- NUP85 (Nup85p)
- PHO86 (Pho86p)
- SPC1 (signal peptidase complex subunit SPC1)
- ACB1 (long-chain fatty acid transporter ACB1)
- ERG11 (sterol 14-demethylase)
- SYP1 (Syp1p)
- VHS3 (phosphopantothenoylcysteine decarboxylase complex subunit VHS3)
- PLM2 (Plm2p)
- SSE1 (adenyl-nucleotide exchange factor SSE1)
- PEX30 (peroxisome biogenesis protein)
- RDL1 (thiosulfate sulfurtransferase RDL1)
- DKFZP566M1046
- SPC2 (signal peptidase complex subunit SPC2)
- ERG4 (delta(24(24(1)))-sterol reductase)
- PKR1 (Pkr1p)
- LCB1 (serine C-palmitoyltransferase LCB1)
- GRIN2B
- HIPA
- CBR1 (cytochrome-b5 reductase)
- ERG3 (C-5 sterol desaturase)
- SSA1 (Hsp70 family ATPase SSA1)
- PLEKHF2
- YDC1 (alkaline dihydroceramidase)
- DNM1 (dynamin-related GTPase DNM1)
- YPC1 (phytoceramidase)
- VMA2 (H(+)-transporting V1 sector ATPase subunit B)
- NUP133 (Nup133p)
- TEF1 (translation elongation factor EF-1 alpha)
- SUR2 (sphingosine hydroxylase)
